Set: Pityriasis Rubra Pilaris
Species: Homo sapiens
Database: Enrichr library DisGeNET
Set type: genes associated with a disease
Resource: https://www.disgenet.org

Genes (10):
CARD14 RELA SYT1 MMP13 APP WNK1 MAPK3 GORASP1 PRNP IL37
